SNGM
Homo sapiens, Harmonizome dataset CCLE Cell Line Gene CNV Profiles

Set type: cell line
Association: gene-cell line associations by copy number variation of gene across cell lines
Measurement: copy number variation by microarray

High copy number (6):
SLC6A13, GOLGA8EP, HERC2P7, PBX1, NUTM2A-AS1, USP25

Low copy number (32):
HLA-DRB6 CFAP276 ELAPOR1 ME3 FGFR3 MAPK8IP3 UBE2Q2P2 NEB SWT1 PTPRT RAB38 CLEC18B PFN1P2 LOC653513 NBPF9 FAM86C2P CCZ1 EXT1 ABCA13 MIR4722 CTU2 POTEH SNX29P1 PIEZO1 SEMA6D
RNF103-CHMP3 RMND5A HSPB7 ATP8A2 EMD NCOA7 CLCNKA
